Organism: Mus musculus
Source: MSigDB 2026.2.Mm, Mammalian Phenotype Ontology

Members (13):
Add1, Add2, Ank1, Bnip3l, Dmtn, Epb41, Epb42, Prdx2, Slc20a1, Slc4a1, Spta1, Sptb, Trf

Gene set: MP_SPHEROCYTOSIS
the presence of sphere-shaped erythrocytes in the circulating blood
Exact source: MP:0002812
